# EF3

Organism: Caenorhabditis elegans
Source: Alliance of Genome Resources curated wild-type expression

Male specific neuron, large cell body in preanal ganglion, synaptic inputs from ray neurons, class three.

Genes expressed here (4):
- snf-11 (Transporter): (Nematoda Life Stage, in situ reporter) PMID:27740909
- unc-25 (Glutamate decarboxylase;Glutamate decarboxylase 1): (Nematoda Life Stage, expression assay) PMID:27740909
- unc-46 (Lysosome-associated membrane glycoprotein 5): (Nematoda Life Stage, in situ reporter) PMID:27740909
- unc-47 (Vesicular GABA transporter): (Nematoda Life Stage, in situ reporter) PMID:27740909

Identifier: WBbt:0007840
Parent terms: is a EF neuron
